Organism: Homo sapiens
Source: CellMarker 2.0
Tissue: Undefined
Condition: Malignant tenosynovial giant cell tumor

Marker genes (3):
- CD163 (CD163 molecule): experiment (PMID 30206409)
- CD68 (CD68 molecule): experiment (PMID 30206409)
- ITGAX (integrin subunit alpha X): experiment (PMID 30206409)

Cell type: Macrophage, Undefined, Malignant tenosynovial giant cell tumor
Cell Ontology: CL:0000235
Papers: Malignant Tenosynovial Giant Cell Tumor: The True "Synovial Sarcoma " A Clinicopathologic, Immunohistochemical, and Molecular Cytogenetic Study of 10 Cases, Supporting Origin from Synoviocytes. Modern pathology : an official journal of the United States and Canadian Academy 2019 (PMID 30206409)
